Organism: Homo sapiens
Source: ChEA3 tissue library, adipose
Content: genes co-expressed with the factor in samples of this tissue

Co-expressed genes (300):
TOP6BL, MIOS, CDKN2D, PUS7, PMS2P4, SPATA22, RP11-349N19.2, RHOQP2, AC104389.2, MTCO1P53, RPL5P22, RBMS2P1, ADIPOR1P2, RPL37AP1, CTD-3148I10.9, RP11-162A23.5, AC104389.1, KLF1, ARVCF, CTD-2647E9.1, RP11-1074O12.1, ACP4, HNRNPA3P3, VPS26BP1, RP1-179P9.3,
SYN1, ADGRG5, RP11-545A16.3, ZNF777, RP11-114M5.1, GYPB, CCDC83, TMT1B, SP140L, TRNAU1AP, AC006486.9, S1PR4, ZNF696, PTPRCAP, GMPR, GYPE, ZNF830, FEZF2, CTD-2349B8.1, OLA1P2, XKR5, BORCS8-MEF2B, MVB12B, HBG1, RP11-104C4.6,
HBD, H2BC7, TAF1A, DCK, PVRIG, PAQR4, ZNF169, AC093838.4, HMGN2P46, TIGD6, TAFAZZIN, ZNF473, ALKBH4, RALBP1, TXNRD3, SNX29P2, CHAF1A, RPL30P14, CLYBL, LIPT1, LGI2, RNF20, LCN15, FAAP24, H2BC15,
MSH5, TMEM87A, TRIM58, YDJC, SHARPIN, GLB1L, ZSCAN12, FAM219A, RNASEH2A, TFIP11, GTF3C6, CCDC28B, DNAJA4, ZXDA, FKBP3, ANKRD54, NPHP1, MRM2, RPIA, PHOSPHO1, VPS9D1, RP11-192H23.4, PDCL, DYNC2LI1, DEDD2,
RANGRF, MLLT3, LIX1L, TFCP2, ZNF726, ADAMTSL5, NDUFAF6, DIPK1B, NELFCD, DDX51, DPH5, AC240274.1, RTEL1, XPNPEP2, DNAJC17, APBB1, SLC36A4, TYW2, RAB5A, GPAA1P2, RNF31, RP11-677N16.1, SIRT3, NPIPA8, CPAP,
RNLS, SPRY3, WDR62, ST3GAL3, BCL7B, USP28, YBX3, ANP32E, AREG, PTGER2, DOK1, AMACR, MKRN1, GTF2H1, TREM1, RP11-382A20.3, MCM3, TSPOAP1, H2AX, WDR37, PLGRKT, FAM117A, RUFY1, NAF1, ARFIP2,
ELP4, DCTN2, ARHGEF39, PLEKHA6, COP1, RHOXF2B, RPS16, DHX58, KIAA1549, PLAGL2, BTRC, VAV1, ATP4A, MRTO4, RCOR1, NT5C3A, GMDS, RP11-1070B7.3, PLEKHH3, SAT2, CCDC28A, PHLDB3, EPX, HCCS, DRAXIN,
EIF1, CATSPER3, RP11-507K12.1, USP20, RP11-1365D11.1, ADCK2, EXOSC8, RGS10, DCUN1D1, VASP, S100A6, LYLDT1, ARPC4-TTLL3, SDCBP, AC002985.3, RRP7A, RNF183, RBM11, RP5-874C20.8, NT5C3AP1, PSME1, RP11-169K16.8, WDR70, RP3-369A17.6, CTD-2026G22.1,
WFDC9, C6orf118, RPL28, TTR, GABRD, SPEM1, MPO, TRAIP, PYDC1, RP5-862P8.2, TSKS, KHDRBS1, TCN1, TZMP1, C8G, PRRG2, GPHN, TEKT4P2, NOG, MAEL, TRPC3, ZC2HC1C, RHOC, GAL3ST1, AKR1A1,
GFRA3, HSF2BP, KIF17, PTPRA, PMF1-BGLAP, TOP3A, PCGF2, CREB3, KRT17P5, POC1B-GALNT4, MRPL22, RHD, SH2D2A, ZIM2, RIBC1, APOBEC3H, TNPO2, SUFU, MROH2B, VWA2, JMJD6, ZBTB49, YWHABP2, TMEM39B, NBPF15,
FCN3, ART5, DNAAF1, ZNF833P, PLRG1, MAT2B, SETD6, TXNL4A, RASAL1, EBF4, CANX, DHX40P1, NEDD1, CPSF4L, CCNP, FAM221A, TNNT3, RHOA, RP11-568K15.1, CHURC1-FNTB, MAGOH, AQP7P3, HNRNPL, TBATA, ZMAT2,
NLRP6, PLA2G4E, NBPF26, NUP85, GYPA, KCND2, OVGP1, REPS1, AC074141.1, RP11-793H13.10, DBNL, PGM2L1, LRRC23, BECN1, NSMCE1, MED11, SSH3, AC002310.11, RBAK-RBAKDN, PTPN5, ALDH3A1, LINS1, GMIP, MAP7D1, UXS1

Transcription factor: ZNF212 (zinc finger protein 212)
